leukocyte activation
Canis lupus familiaris, Gene Ontology annotations

A change in morphology and behavior of a leukocyte resulting from exposure to a specific antigen, mitogen, cytokine, cellular ligand, or soluble factor.

Identifier: GO:0045321
Synonyms: immune cell activation; leucocyte activation
Parent terms: is a cell activation; is a immune system process
Child terms with annotated genes: leukocyte activation involved in inflammatory response (8); plasmacytoid dendritic cell activation (1); myeloid leukocyte activation (68); leukocyte activation involved in immune response (85); lymphocyte activation (183)
Aspect: biological process
Evidence codes: IEA electronic annotation

Genes annotated directly: involved in, IEA (9):
- A0A8I3NXE5
- IFNB1 (interferon beta 1)
- A0A8I3NP28
- PRDX2 (peroxiredoxin 2)
- PRDX1 (peroxiredoxin 1)
- RASGRP1 (RAS guanyl releasing protein 1)
- A0A8I3S5X5
- KIT (KIT proto-oncogene, receptor tyrosine kinase)
- A0A8I3NHE7

Further genes annotated to more specific terms (239):
A0A8I3MUT0, A0A8I3P6P0, A0A8I3Q0X8, A0A8I3Q4C9, ADA, ADAM10, ADGRG3, AIRE, ANXA1, ANXA3, AP3B1, ASCL2, ATF2, ATM, ATP11C, AXL, BAG6, BANK1, BATF, BATF3, BTK, C17orf99, C1QA, C3, C5AR1,
CAMK4, CCL19, CCL21, CCL3, CCR7, CD180, CD19, CD2, CD22, CD244, CD27, CD28, CD3D, CD3E, CD3G, CD4, CD40, CD40LG, CD6, CD70, CD74, CD79A, CD79B, CD84, CD86,
CD8A, CDH26, CEBPG, CHD7, CLEC2B, CLU, CORO1A, CRTAM, CRTC3, CSF2, CTPS1, CTSG, CTSV, CUL4A, CX3CR1, CXCL10, CXCL13, CXCL8, CXCR5, DCAF12, DCSTAMP, DHRS2, DLL4, DNASE1, DNASE1L3,
DOCK10, DOCK11, DOCK2, DYSF, EBI3, ENTPD7, EOMES, EPHB2, EXOSC6, F2RL1, FADD, FCER1G, FCER2, FLT3, FLT3LG, FNIP1, FOXN1, FOXP3, GAPT, GATA3, GJA1, GLI3, GNAI1, GNAQ, GPR15LG,
GPR183, GPS2, GRP, HAVCR2, HELLS, HMGB1, HSH2D, HSPD1, ICAM3, ICOS, IFI35, IFNA5, IFNG, IKZF1, IKZF3, IL12B, IL13, IL15, IL2, IL21, IL6, INS, IRF2BP2, ITGAL, ITK,
JAG2, JAK2, KARS1, KAT7, KLRK1, KMT2A, KMT2E, LAG3, LAT2, LAX1, LBP, LCK, LCP2, LEP, LEPR, LFNG, LMBR1L, LOC100683045, LOC100683567, LOC100686162, LOC106557449, LOC119876809, LOC611406, LRRC8A, LY6D,
LY9, MALT1, MEN1, MTOR, NCK1, NCR3, NFKBIZ, NLRC3, NMI, NOC4L, NOTCH2, NR4A3, O97945, P81255, PBX1, PDP2, PECAM1, PIK3CD, PLCG2, PLXNA1, PPBP, PRF1, PRG3, PRKCB, PRKCD,
PRR7, PTK2B, PTPRC, PYCARD, RAB29, RAB44, RAG1, RAG2, RELB, RHOH, RSAD2, SANBR, SBNO2, SCART1, SCN11A, SEMA4A, SEMA6D, SH2D1A, SH2D2A, SLA2, SLAMF1, SLAMF7, SLAMF9, SLC18A2, SLC39A6,
SLC39A7, SMC2, SNAP23, SOS1, SOX4, SPI1, ST3GAL1, STAT4, STK39, STOML2, STX11, STXBP2, STXBP3, SYK, TBX21, TGFB1, THEMIS, TLR4, TMEM98, TNF, TNFSF18, TNFSF8, TOP2B, TOX, TPD52,
TRAF2, TRAF3IP2, TREM2, TREML2, TYROBP, USP44, VAV1, WNK4, YY1, ZAP70, ZBTB46, ZBTB7A, ZBTB7B, ZFP36L1
